microRNA set: Usp36
Species: Mus musculus
Database: miEAA, miRTarBase mature

microRNAs (1):
- mmu-miR-223-3p
